Organism: Sus scrofa
Source: Gene Ontology annotations
Aspect: biological process
Evidence codes: IBA biological aspect of ancestor; IEA electronic annotation

Genes annotated directly (1):
- SLC29A2 (solute carrier family 29 member 2): involved in, IBA; IEA

GO term: adenine transport
The directed movement of adenine, 6-aminopurine, into, out of or within a cell, or between cells, by means of some agent such as a transporter or pore.
Identifier: GO:0015853
Synonyms: adenine transmembrane transport
Parent terms: is a purine nucleobase transport
